Organism: Homo sapiens
Source: Harmonizome dataset GeneRIF Biological Term Annotations
Set type: biological term
Association: gene-biological term associations from literature-supported statements describing functions of genes
Measurement: association by literature curation

Genes (1122):
A1BG, A2M, ABCA1, ABCA8, ABCB1, ABCB4, ABCC1, ABCC2, ABCC4, ABCC8, ABCG1, ABCG2, ABL1, ACE, ACKR3, ACKR4, ACKR5, ACP5, ACTB, ACVRL1, ADAMTS14, ADGRG1, ADIPOQ, ADM, ADM2,
ADORA2B, ADRB2, ADRM1, AGER, AHCY, AHR, AHSG, AICDA, AIM2, AIRE, AKAP4, AKAP8L, AKT1, ALB, ALK, ALOX5, ALPP, AMH, AMY1A, AMY1B, AMY1C, ANG, ANGPT2, ANO1, ANPEP,
ANXA1, ANXA2, ANXA7, AP1AR, AP2A1, APC, APLN, APOA1, APOB, APOC3, APOE, APP, AQP5, AR, ARG1, ARID1B, ARL6IP5, ARSA, ATF4, ATM, ATP5IF1, ATP6AP2, ATP7A, ATXN2, AURKA,
AVPR2, AXIN1, B4GALT1, B9D2, BACE1, BACH2, BAG1, BAIAP2, BAMBI, BCCIP, BCHE, BCKDHA, BCL2, BCL2L1, BCL2L11, BDNF, BEST1, BID, BIRC5, BLK, BMI1, BMP15, BMP2, BMP4, BRAF,
BRCA1, BRCA2, BRD1, BRIP1, BSG, BST2, BTN3A2, BTRC, BUB1, BUB1B, BZW1, C1GALT1C1, C1QBP, C3, C9orf72, CA9, CACNA1H, CACNA1S, CADM3, CALCA, CALHM1, CALM3, CALR, CAMP, CAPG,
CASP4, CASP6, CASP7, CASR, CAT, CAV1, CAV3, CBL, CCL18, CCL19, CCL2, CCL21, CCN2, CCND1, CCND2, CCNT1, CCR2, CCR5, CCR7, CD14, CD200, CD226, CD247, CD27, CD34,
CD36, CD4, CD44, CD70, CD80, CDC42, CDCP1, CDH1, CDH4, CDH5, CDK1, CDK2, CDK4, CDK5, CDK6, CDKN1A, CDKN1B, CDKN2A, CDKN2B, CDKN2B-AS1, CDO1, CDX4, CEBPB, CEBPD, CENPA,
CENPU, CEP41, CERT1, CETP, CFH, CFHR1, CFHR5, CFLAR, CFTR, CHEK1, CHEK2, CHI3L1, CHMP1A, CIB2, CIB3, CIB4, CIDEA, CIITA, CISD1, CITED4, CKAP2, CLC, CLCNKB, CLDN1, CLEC4E,
CLMB, CLSPN, CMA1, CMYA5, COL1A1, COMT, COQ8A, CP, CPB2, CPN1, CREB1, CRHR1, CRIPTO3, CRISP1, CRISP3, CRLF1, CRP, CRY1, CRY2, CSF2, CSF3, CSF3R, CSNK2A1, CST3, CTLA4,
CTNNA3, CTNNB1, CTSB, CTSD, CUL3, CUL7, CXADR, CXCL1, CXCL10, CXCL12, CXCL8, CXCR1, CXCR2, CXCR3, CXCR4, CYP11B2, CYP17A1, CYP19A1, CYP1A1, CYP1A2, CYP1B1, CYP26A1, CYP2A6, CYP2B6, CYP2C19,
CYP2C8, CYP2E1, CYP3A4, CYSLTR1, CYSLTR2, DAB2, DAG1, DAOA, DAPK1, DBH, DDB1, DDC, DDR1, DEFA1, DEFA3, DEK, DELEC1, DES, DICER1, DKK1, DLAT, DLC1, DNAJB6, DNASE1, DNM2,
DNMT1, DOK1, DPP4, DPYD, DRD2, DRD3, DROSHA, DTNBP1, DUSP1, DUSP4, DVL1, E2F1, EBP, ECD, ECSCR, EDIL3, EDN1, EEF1A1, EFHC1, EGF, EGFL6, EGFR, EGLN1, EGLN3, EI24,
EIF2AK2, EIF3A, EIF4E, ELANE, ELAVL1, ENG, ENPP3, EOMES, EP300, EPAS1, EPCAM, EPHA10, EPHA4, EPHB4, EPO, EPOR, EPSTI1, ERBB2, ERBB3, ERCC1, ERF, ERG, ERO1A, ESR1, ESR2,
ESX1, ETV4, ETV6, EZH2, F12, F2, F2R, F2RL1, F2RL2, F5, F7, F8, FAAH, FABP5, FADS1, FANCA, FAP, FAS, FASLG, FBLIM1, FBN1, FBXW7, FCGR2A, FCGR3A, FGF2,
FGF21, FGF23, FGF7, FGF8, FGFR2, FGFR3, FGFR4, FIS1, FKBP14, FLG, FLOT2, FLT1, FLT3, FMNL1, FMR1, FN1, FOXM1, FOXO1, FOXO3, FOXP1, FOXP3, FREM1, FSCN2, FSHR, FTO,
GABRA4, GAD1, GAD2, GADD45A, GATA1, GATA6, GFER, GH1, GH2, GHRL, GIP, GJA1, GJA4, GJB2, GLA, GLI1, GMNN, GNA12, GNAL, GNB1, GNB3, GP6, GPC3, GPNMB, GPS2,
GPX4, GREM1, GRIA2, GRIA4, GRIK2, GRIN2B, GRN, GSAP, GSK3A, GSTM1, GSTP1, GSTT1, GZMB, GZMH, H2AX, HADHA, HAS2, HCAR2, HCN2, HCN4, HDAC1, HDAC3, HDLC3, HDLCQ2, HECW1,
HFE, HGF, HHIP, HIF1A, HINT1, HLA-A, HLA-B, HLA-DMB, HLA-DRB1, HLA-G, HMGA2, HMGB1, HMGB2, HMMR, HMOX1, HMOX2, HOTAIR, HOXA10, HOXA7, HOXA9, HOXC10, HOXD10, HPGD, HPN, HPSE,
HPX, HRAS, HS3ST2, HSD11B1, HSD11B2, HSD17B2, HSF1, HSP90AA1, HSPA5, HSPA8, HSPB1, HSPD1, HTR1A, HTR2A, HTR4, HTT, HUWE1, HYAL3, ICAM1, ICAM4, ID1, IDH1, IER3, IFNA1, IFNAR2,
IFNG, IGF1, IGF1R, IGF2, IGF2BP3, IGFALS, IGFBP1, IGFBP3, IGFBP5, IGFBP7, IGH, IGHE, IKBKE, IL10, IL10RA, IL12A, IL12B, IL16, IL17A, IL18, IL18R1, IL1A, IL1B, IL1R1, IL1RAP,
IL2, IL21, IL21R, IL22, IL23A, IL23R, IL24, IL32, IL33, IL33R, IL36G, IL4, IL6, IL7R, INHBA, INS, INSL3, INSR, IQGAP1, IRF1, IRF6, IRF8, IRS2, IRX1, ISL1,
ITGA2, ITGA2B, ITGA4, ITGA6, ITGAM, ITGB3, ITGB7, ITSN1, JUP, KAT2B, KCNH2, KCNJ2, KCNJ4, KCNMB1, KCNQ1, KCNQ2, KDM5B, KDR, KEAP1, KIF18A, KIF2A, KIF3A, KIF5A, KIR3DL1, KIT,
KL, KLB, KLF15, KLF4, KLF8, KLF9, KLK3, KLRK1, KRAS, LAIR1, LAMA2, LCLAT1, LCN2, LDLR, LEF1, LEP, LGALS1, LGALS3, LGALS3BP, LGALS9, LIF, LILRA6, LIN28B, LIPA, LIPC,
LIPG, LMAN1, LMNA, LOXHD1, LPA, LPAR4, LPIN1, LPL, LRG1, LRRC4, LTB4R2, LY96, LYZ, MACC1, MAD2L1, MAGEA11, MAOA, MAP2K1, MAP2K2, MAP2K5, MAP3K3, MAP4, MAPK1, MAPK10, MAPK14,
MAPK3, MAPK8, MAPKAP1, MAPT, MATK, MBD2, MBP, MCL1, MCM2, MCM3, MCM3AP, MCM4, MDK, MDM2, MECP2, MEF2C, MEN1, MERTK, MET, METAP1D, MGAM, MGARP, MGMT, MIA, MIF,
MIR122, MIR128-1, MIR145, MIR146A, MIR155, MIR15A, MIR15B, MIR16-1, MIR182, MIR187, MIR18A, MIR193B, MIR196A2, MIR199A1, MIR200A, MIR200B, MIR200C, MIR210, MIR219A2, MIR22, MIR24-1, MIR28, MIR30E, MIR326, MIR330,
MIR340, MIR34A, MIR34B, MIR34C, MIR375, MIR542, MIR601, MIR632, MIR663A, MIR7-1, MIR7-2, MIR7-3, MIR760, MIR888, MIRLET7A1, MKI67, MKRN1, MLC1, MMEL1, MMP1, MMP12, MMP2, MMP25, MMP7, MMP9,
MPG, MRAP2, MRGPRX2, MSH2, MSH6, MST1R, MSX1, MTDH, MTHFR, MTNR1A, MTOR, MUC16, MUS81, MXI1, MYBBP1A, MYC, MYCN, MYH11, MYH9, MYRIP, NAMPT, NANOG, NBN, NCAM1, NCOR1,
NES, NEUROG1, NEWENTRY, NF1, NF2, NFE2L2, NFE4, NFKB1, NKX2-1, NKX2-5, NOD1, NODAL, NOS2, NOS3, NOTCH2, NOX1, NOXA1, NPAS2, NPAS3, NPM1, NPPB, NPY, NQO1, NR1I2, NR3C1,
NR5A1, NR5A2, NRP1, NSD2, NT5C3A, NTHL1, NTRK2, NUMB, NXPH1, OCM, ODC1, OGG1, OLIG2, OLR1, OPRM1, OPRPN, OPTN, ORF1, OXT, P2RY1, PADI4, PAEP, PANK2, PAPPA, PATZ1,
PCGF2, PCLO, PCNA, PCSK2, PCSK9, PDCD1, PDCD10, PDCD4, PDCD6IP, PDCL, PDGFRA, PDIA2, PDIA3, PDK1, PEBP1, PHB1, PHC3, PI3, PI4KB, PIK3CA, PIK3CG, PIKFYVE, PINK1, PIP, PITRM1,
PKM, PKP2, PLA2G7, PLAG1, PLAT, PLAU, PLAUR, PLK1, PNPT1, POFUT4, POLK, POLM, PON1, POR, PORCN, POU4F2, POU4F3, POU5F1, PPARA, PPARG, PPARGC1A, PPFIA4, PPHLN1, PRDX1, PREP,
PRKAA1, PRKACA, PRKAG2, PRKAR1A, PRKCI, PRKCZ, PRKDC, PRL, PRM1, PRM2, PRMT1, PRNP, PROC, PROK1, PROK2, PROM1, PRPF3, PRPS1L1, PRSS16, PRTG, PRTN3, PSEN1, PSG11, PSMD10, PTEN,
PTGES, PTGS2, PTHLH, PTPA, PTPN1, PTPN11, PTPN12, PTPRC, PTPRO, PTPRZ1, PUF60, PXDN, PYY, RAB11A, RAB34, RAB39B, RAC1, RAF1, RANBP9, RAPGEF3, RARA, RARB, RARRES2, RASSF1, RASSF2,
RASSF3, RB1, RBL2, RBP4, RBX1, RECQL5, REM2, REST, RET, RETN, REV1, RFC1, RGS2, RHCE, RHD, RHOA, RHOB, RHOC, RLN1, RLN2, RNASE1, RNASE3, RNF144B, RNF4, RNF43,
ROBO1, ROCK1, ROCK2, RP2, RPA1, RPA3, RPE65, RPN2, RPS27, RPS6KB1, RRM1, RRM2B, RRP1B, RUNX1, RUNX3, S100A1, S100A4, S100A8, S100A9, S100B, SAA1, SAA@, SATB1, SATB2, SCARB1,
SCGB1A1, SCGB2A1, SCGB2A2, SCN1A, SCN2A, SCN5A, SCP2, SCRIB, SCT, SDC1, SDHB, SELE, SEMA4D, SEMA5A, SEMA7A, SERPINA1, SERPINB2, SERPINB9, SERPINE1, SERPINF1, SF3B1, SFN, SFRP5, SFTPA1, SGIP1,
SGPL1, SHBG, SHH, SIRT5, SIX1, SLC1A1, SLC22A1, SLC22A2, SLC22A3, SLC22A4, SLC22A5, SLC24A4, SLC29A4, SLC2A1, SLC31A1, SLC38A2, SLC39A14, SLC41A1, SLC4A1, SLC6A14, SLC6A2, SLC6A4, SLC6A8, SLC8A1, SLC8A2,
SLC8A3, SLCO1A2, SLCO1B3, SLIT2, SMAD6, SMAD7, SMARCA4, SMARCB1, SMARCC1, SMN1, SMNDC1, SMR3A, SMTN, SNAI1, SNAI2, SNAP25, SNCA, SOD1, SOD2, SORL1, SOX2, SOX3, SOX5, SP1, SPARC,
SPHK2, SPIN1, SPINK1, SPP1, SPR, SPRED1, SPTBN1, SQSTM1, SRC, SRSF1, SSB, SSBP1, SST, SSTR5, ST3GAL1, ST6GAL2, STAB1, STAT1, STAT3, STAT5A, STAT5B, STAT6, STC1, STEAP4, STIM1,
STK25, STMN1, STOX1, STYK1, SULF1, SULT2A1, SUMO1, SYK, SYNJ2, SYT1, TACR1, TAF1, TARDBP, TARS3, TAS2R43, TBC1D3, TBK1, TBX21, TCAP, TCF4, TERT, TF, TFAM, TGFB1, TGFB1I1,
TGFB2, TGFBR2, THBS1, THBS2, THG1L, THOC1, THPO, THRB, THY1, TIMP3, TLR2, TLR3, TLR4, TLR5, TLR9, TMEM183A, TNF, TNFRSF11A, TNFRSF11B, TNFRSF4, TNFSF10, TNFSF11, TNFSF13B, TNFSF15, TNIP1,
TNK2, TNNI3, TOP1, TOP2A, TP53, TP53INP1, TP63, TPH2, TPMT, TPR, TRA, TRAF6, TRB, TREM1, TREM2, TRIM22, TRIM25, TRIM28, TRIM36, TRIM68, TRIP10, TRNT1, TRPA1, TRPC1, TSLP,
TTN, TTR, TUBB6, TUFT1, TXN, TXNIP, TYMP, TYMS, U2AF1, UBE2B, UBQLN1, UCP2, UIMC1, UNC13B, UPK2, USP17L9P, USP2, USP28, USP47, USP6, VASH1, VCAM1, VCP, VDAC1, VDR,
VEGFA, VHL, VIM, VTCN1, VTN, VWF, WASF1, WASF2, WASF3, WNT5A, WT1, XIAP, XRCC1, XRCC2, XYLT1, YAP1, YWHAQ, YWHAZ, YY1, ZBTB2, ZIC1, ZNF512B

Gene list: potentially
